GO term: aggresome assembly
Species: Mus musculus
Database: Gene Ontology annotations
Description: The aggregation, arrangement and bonding together of a set of components to form an aggresome; requires the microtubule cytoskeleton and dynein.
Identifier: GO:0070842
Parent terms: is a inclusion body assembly
Aspect: biological process
Evidence codes: IBA biological aspect of ancestor; IEA electronic annotation; IGI genetic interaction; IMP mutant phenotype; ISO sequence orthology; ISS sequence or structural similarity

Genes annotated directly (7):
- Prkn (parkin RBR E3 ubiquitin protein ligase): involved in, IEA; ISO
- Ubd (ubiquitin D): involved in, ISS; IEA; ISO
- Trim37 (tripartite motif-containing 37): involved in, IBA; IEA; ISO
- Pmp22 (peripheral myelin protein 22): acts upstream of or within, IMP PMID:15748170
- Hdac6 (histone deacetylase 6): acts upstream of or within, IGI with Vcp PMID:16810319 | involved in, IEA; ISO
- Dlgap1 (DLG associated protein 1): involved in, ISO
- Vcp (valosin containing protein): acts upstream of or within, IGI with Hdac6 PMID:16810319
